pyruvate fermentation to ethanol
Saccharomyces cerevisiae S288C, Gene Ontology annotations

The anaerobic chemical reactions and pathways resulting in the breakdown of pyruvate into ethanol and carbon dioxide (CO2).

Identifier: GO:0019655
Synonyms: ethanol fermentation; glucose fermentation to ethanol
Parent terms: is a ethanol metabolic process; is a pyruvate fermentation
Aspect: biological process
Evidence codes: IDA direct assay; IGI genetic interaction; IMP mutant phenotype

Genes annotated directly (6):
- ADH5 (alcohol dehydrogenase ADH5): involved in, IMP PMID:15082781
- NDE2 (NADH-ubiquinone reductase (H(+)-translocating) NDE2): involved in, IMP PMID:9733747
- PDC1 (indolepyruvate decarboxylase 1): involved in, IDA PMID:2404950
- PDC5 (indolepyruvate decarboxylase 5): involved in, IDA PMID:2185016; IGI with PDC1 PMID:2185016
- NDE1 (NADH-ubiquinone reductase (H(+)-translocating) NDE1): involved in, IMP PMID:9696750; IMP PMID:9733747
- ADH1 (alcohol dehydrogenase ADH1): involved in, IMP PMID:15082781
